ICD10:C
Homo sapiens, DISEASES (Jensen lab), knowledge channel; confidence from 1 to 5

Genes annotated directly (6):
- ACTG1 (actin gamma 1): confidence 2, AmyCo
- ACTB (actin beta): confidence 2, AmyCo
- KRT14 (keratin 14): confidence 3, AmyCo | confidence 4, AmyCo
- KRT1 (keratin 1): confidence 3, AmyCo | confidence 4, AmyCo
- KRT5 (keratin 5): confidence 3, AmyCo | confidence 4, AmyCo
- LGALS7 (galectin 7): confidence 2, AmyCo

Genes annotated directly: confidence 4, UniProtKB-KW (263):
AFDN, AFF1, AFF4, AGAP2, AGR2, AKAP13, AKIP1, AKT2, AMBRA1, APC, ARHGAP26, ARHGEF12, ARHGEF5, ASPSCR1, AURKA, AXIN1, AXL, BANP, BAX, BCAS3, BCAS4, BCL10, BCL2, BCL3, BCL6,
BCL9, BMI1, BRCC3, BRD7, BRMS1, BTG1, BUB1B, C10orf90, CARS1, CAVIN3, CBL, CCAR2, CCDC6, CCN4, CCNL1, CDKN1B, CDT1, CEACAM5, CEACAM6, CHD5, CMC4, CREB3L2, CRK, CSF1R, CSNK2A3,
CTCF, CYLD, DAB2, DAB2IP, DCC, DCUN1D1, DDIT3, DDX6, DEK, DNAJC27, DOCK4, ECT2, ELF4, ELL, ENTPD5, EPS15, ETS1, ETS2, ETV6, EVI2A, EVI2B, FAM3C, FCGR2B, FER, FES,
FGF3, FGF4, FGF5, FGF6, FGR, FOS, FOXO1, FOXO3, FOXO4, FRAT1, FRK, FSTL3, FYN, FYRD1, GAS7, GFI1B, GLI1, GMPS, GPS2, GSDME, HCK, HIC1, HIF3A, HLF, HMGA2,
HOPX, HOXA9, IL2, ING1, ING4, JAZF1, JUN, KAT6A, KCTD11, KCTD21, KCTD6, KDSR, KIF20B, LCK, LETMD1, LGR6, LHX4, LIMD1, LIN9, LMO2, LYL1, LYN, MAFB, MAS1, MCC,
MCF2, MCF2L, MECOM, MERTK, MFHAS1, MLH1, MLLT1, MLLT10, MLLT11, MLLT3, MLLT6, MOS, MRTFA, MSH2, MTCP1, MYB, MYC, NCKIPSD, NCOA1, NCOA4, NDRG2, NET1, NEURL1, NF2, NFKB2,
NKX3-1, NPRL2, NR4A3, NSD1, NSD2, NSD3, NTRK1, NUP214, OLIG2, PAF1, PARK7, PATZ1, PAX3, PAX5, PAX7, PBX1, PCM1, PDCD4, PDGFD, PDGFRB, PHB1, PICALM, PIM1, PIM2, PIM3,
PLAG1, PNN, POU2AF1, PRC1, PRCC, PRKCA, PRKCD, PRKCI, PTCH1, PTTG1, PTTG2, PYCARD, RAB8A, RARB, RASSF5, RBM15, RBMX, RECK, REL, RHOA, RNF213, RRAS2, RUFY3, SACK1A, SACK1B,
SACK1D, SALL4, SEC31A, SET, SETD2, SH3GL1, SIRT4, SIRT6, SKI, SPECC1, SPI1, SRC, SS18, SSX1, SSX2, SSX2B, STIL, STYK1, SUFU, SUZ12, TAF15, TAL1, TAL2, TBC1D3, TCF3,
TCHP, TCL1A, TCL1B, TCTA, TFE3, TFG, TFPT, TLX1, TNFRSF17, TOP1, TP73, TPM3, TPR, TRIM24, TRIM27, TRIM37, TSC2, TXNIP, URI1, USP4, USP6, VAV1, VHL, WDR11, WNT1,
WNT3, WWOX, WWTR1, XAF1, XBP1, YAP1, YES1, ZBTB7C, ZFYVE19, ZMYND11, ZMYND8, ZNF320, ZNF521

Genes annotated directly: confidence 5, MedlinePlus (145):
- AADAC (arylacetamide deacetylase)
- AAMP (angio associated migratory cell protein)
- AANAT (aralkylamine N-acetyltransferase)
- AARS1 (alanyl-tRNA synthetase 1)
- ABCA3 (ATP binding cassette subfamily A member 3)
- ABCB7 (ATP binding cassette subfamily B member 7)
- AMER1 (APC membrane recruitment protein 1)
- AR (androgen receptor)
- ARID1A (AT-rich interaction domain 1A)
- ASIP (agouti signaling protein)
- ATM (ATM serine/threonine kinase)
- BAP1 (BRCA1 associated deubiquitinase 1)
- BARD1 (BRCA1 associated RING domain 1)
- BRIP1 (BRCA1 interacting DNA helicase 1)
- CALR (calreticulin)
- CASP8 (caspase 8)
- CCNE1 (cyclin E1)
- CD82 (CD82 molecule)
- CDH1 (cadherin 1)
- CDK10 (cyclin dependent kinase 10)
- CDK4 (cyclin dependent kinase 4)
- CDK6 (cyclin dependent kinase 6)
- CDKN1A (cyclin dependent kinase inhibitor 1A)
- COL1A1 (collagen type I alpha 1 chain)
- CREBBP (CREB binding lysine acetyltransferase)
- CTLA4 (cytotoxic T-lymphocyte associated protein 4)
- CTNNA1 (catenin alpha 1)
- CTNNB1 (catenin beta 1)
- CXCR4 (C-X-C motif chemokine receptor 4)
- CYP19A1 (cytochrome P450 family 19 subfamily A member 1)
- DDR2 (discoidin domain receptor tyrosine kinase 2)
- DGCR8 (DGCR8 microprocessor complex subunit)
- DLEC1 (DLEC1 cilia and flagella associated protein)
- DROSHA (drosha ribonuclease III)
- EGF (epidermal growth factor)
- EHBP1 (EH domain binding protein 1)
- ELF3 (E74 like ETS transcription factor 3)
- EP300 (EP300 lysine acetyltransferase)
- ERBB2 (erb-b2 receptor tyrosine kinase 2)
- ERBB3 (erb-b2 receptor tyrosine kinase 3)
- ETV4 (ETS variant transcription factor 4)
- EZH2 (enhancer of zeste 2 polycomb repressive complex 2 subunit)
- FAT1 (FAT atypical cadherin 1)
- FCRL4 (Fc receptor like 4)
- FEV (FEV transcription factor, ETS family member)
- FGFR3 (fibroblast growth factor receptor 3)
- FGFR4 (fibroblast growth factor receptor 4)
- FIP1L1 (factor interacting with PAPOLA and CPSF1)
- GNMT (glycine N-methyltransferase)
- H19 (H19 imprinted maternally expressed transcript)
- HERC2 (HECT and RLD domain containing E3 ubiquitin protein ligase 2)
- HNF1B (HNF1 homeobox B)
- HOXB13 (homeobox B13)
- IDH1 (isocitrate dehydrogenase (NADP(+)) 1)
- IDH2 (isocitrate dehydrogenase (NADP(+)) 2)
- IGF2 (insulin like growth factor 2)
- IRF4 (interferon regulatory factor 4)
- ITGA6 (integrin subunit alpha 6)
- KDM6A (lysine demethylase 6A)
- KEAP1 (kelch like ECH associated protein 1)
- KIF1B (kinesin family member 1B)
- KITLG (KIT ligand)
- KLF6 (KLF transcription factor 6)
- KMT2B (lysine methyltransferase 2B)
- KMT2C (lysine methyltransferase 2C)
- KMT2D (lysine methyltransferase 2D)
- LAMA2 (laminin subunit alpha 2)
- LIG4 (DNA ligase 4)
- LRP2 (LDL receptor related protein 2)
- LSP1 (lymphocyte specific protein 1)
- MAD1L1 (mitotic arrest deficient 1 like 1)
- MAP2K1 (mitogen-activated protein kinase kinase 1)
- MAP3K1 (mitogen-activated protein kinase kinase kinase 1)
- MC1R (melanocortin 1 receptor)
- MED12 (mediator complex subunit 12)
- MITF (melanocyte inducing transcription factor)
- MPL (MPL proto-oncogene, thrombopoietin receptor)
- MRE11 (MRE11 double strand break repair nuclease)
- MSMB (microseminoprotein beta)
- MSR1 (macrophage scavenger receptor 1)
- MTAP (methylthioadenosine phosphorylase)
- MX2 (MX dynamin like GTPase 2)
- MYD88 (MYD88 innate immune signal transduction adaptor)
- MYH7B (myosin heavy chain 7B)
- NBN (nibrin)
- NDC80 (NDC80 kinetochore complex component)
- NOTCH1 (notch receptor 1)
- NRG1 (neuregulin 1)
- NUMA1 (nuclear mitotic apparatus protein 1)
- OCA2 (OCA2 melanosomal transmembrane protein)
- OPCML (opioid binding protein/cell adhesion molecule like)
- ORAI1 (ORAI calcium release-activated calcium modulator 1)
- PCDHA13 (protocadherin alpha 13)
- PCNT (pericentrin)
- PEG3 (paternally expressed 3)
- PHOX2B (paired like homeobox 2B)
- PIGU (phosphatidylinositol glycan anchor biosynthesis class U)
- PLA2G6 (phospholipase A2 group VI)
- PLXNB1 (plexin B1)
- POT1 (protection of telomeres 1)
- POU6F2 (POU class 6 homeobox 2)
- PPP2R1B (protein phosphatase 2 scaffold subunit Abeta)
- PRKN (parkin RBR E3 ubiquitin protein ligase)
- PTPN3 (protein tyrosine phosphatase non-receptor type 3)
- PWWP3A (PWWP domain containing 3A, DNA repair factor)
- RAC1 (Rac family small GTPase 1)
- RAD50 (RAD50 double strand break repair protein)
- RAD51 (RAD51 recombinase)
- RAD51C (RAD51 paralog C)
- RAD51D (RAD51 paralog D)
- RADIL (Rap associating with DIL domain)
- RB1 (RB transcriptional corepressor 1)
- REST (RE1 silencing transcription factor)
- RHOB (ras homolog family member B)
- RIT1 (Ras like without CAAX 1)
- RNASEL (ribonuclease L)
- RNF43 (ring finger protein 43)
- ROBO2 (roundabout guidance receptor 2)
- SDHA (succinate dehydrogenase complex flavoprotein subunit A)
- SDHB (succinate dehydrogenase complex iron sulfur subunit B)
- SDHC (succinate dehydrogenase complex subunit C)
- SDHD (succinate dehydrogenase complex subunit D)
- SLC2A4 (solute carrier family 2 member 4)
- SLC45A2 (solute carrier family 45 member 2)
- SMAD4 (SMAD family member 4)
- SMARCA4 (SWI/SNF related BAF chromatin remodeling complex subunit ATPase 4)
- SPTAN1 (spectrin alpha, non-erythrocytic 1)
- SRD5A2 (steroid 5 alpha-reductase 2)
- STAG2 (STAG2 cohesin complex component)
- STAT3 (signal transducer and activator of transcription 3)
- STAT5B (signal transducer and activator of transcription 5B)
- STIM1 (stromal interaction molecule 1)
- STK11 (serine/threonine kinase 11)
- TBXT (T-box transcription factor T)
- TERT (telomerase reverse transcriptase)
- TGFBR1 (transforming growth factor beta receptor 1)
- THPO (thrombopoietin)
- TOX3 (TOX high mobility group box family member 3)
- TPCN2 (two pore segment channel 2)
- TYR (tyrosinase)
- TYRP1 (tyrosinase related protein 1)
- WRN (WRN RecQ like helicase)
- XRCC2 (X-ray repair cross complementing 2)
- XRCC3 (X-ray repair cross complementing 3)
- ZFHX3 (zinc finger homeobox 3)

Genes annotated directly: confidence 5, MedlinePlus | confidence 4, UniProtKB-KW (61):
CCND1 RET MAF MYCN KMT2A TET2 KRAS EGFR NRAS ABL1 WT1 RARA MDM2 PIK3CA BCR PBRM1 CHEK2 ZBTB16 RASSF1 FLI1 FUS MAP3K8 KIT HRAS NPM1
ETV1 SMARCB1 PALB2 EWSR1 CDKN2A FLT3 PDGFB ERG PML LMO1 TP53 PDGFRA ROS1 BRCA1 TSC1 RAF1 ELAC2 RUNX1 ALK FGFR2 BRAF MXI1 CDC73 PTEN AKT1
MYH11 IRF1 GNAS RUNX1T1 ARAF BRCA2 NF1 EPHB2 JAK2 CBFB MET

Genes annotated directly: confidence 4, AmyCo (9):
- APOA4 (apolipoprotein A4)
- CHGB (chromogranin B)
- SAA1 (serum amyloid A1)
- PRL (prolactin)
- CALCA (calcitonin related polypeptide alpha)
- CALCB (calcitonin related polypeptide beta)
- APCS (amyloid P component, serum)
- SAA2 (serum amyloid A2)
- APOE (apolipoprotein E)
